Organism: Dictyostelium discoideum
Source: Gene Ontology annotations
Aspect: molecular function
Evidence codes: IBA biological aspect of ancestor; IEA electronic annotation

Genes annotated directly (3):
- DDB_G0275149 (hypothetical protein): enables, IEA
- DDB_G0275097 (hypothetical protein): enables, IEA
- DDB_G0287729 (hypothetical protein): enables, IEA

Genes annotated directly: enables, IEA; IBA (12):
- DDB_G0273477 (hypothetical protein)
- DDB_G0273557 (hypothetical protein)
- DDB_G0274251 (hypothetical protein)
- DDB_G0274739 (hypothetical protein)
- DDB_G0276017 (hypothetical protein)
- DDB_G0276997 (DHHC-type zinc finger-containing protein)
- DDB_G0278239 (hypothetical protein)
- DDB_G0279395 (hypothetical protein)
- DDB_G0280329 (DHHC-type zinc finger-containing protein)
- DDB_G0283039 (hypothetical protein)
- DDB_G0284603 (hypothetical protein)
- DDB_G0293930 (hypothetical protein)

GO term: protein-cysteine S-palmitoyltransferase activity
Catalysis of the transfer of a palmitoyl (systematic name, hexadecanoyl) group to a sulfur atom on the cysteine of a protein molecule, in the reaction hexadecanoyl-CoA + L-cysteinyl-[protein] = CoA + S-hexadecanoyl-L-cysteinyl-[protein].
Identifier: GO:0019706
Parent terms: is a palmitoyltransferase activity; is a protein-cysteine S-acyltransferase activity
